Organism: Homo sapiens
Source: MSigDB 2026.2.Hs, GO biological process

Members (5):
AKR7A2 AKR7A3 AKR7L GSTA5 NFE2L2

Gene set: GOBP_MYCOTOXIN_CATABOLIC_PROCESS
mycotoxin catabolic process
Exact source: GO:0043387
